Bardet-Biedl syndrome 10
Caenorhabditis elegans, Alliance of Genome Resources disease annotations

A Bardet-Biedl syndrome that has material basis in homozygous or compound heterozygous mutation in the BBS10 gene on chromosome 12q21.

Identifier: DOID:0110132
Synonyms: Bardet-Biedl syndrome type 10; BBS10; BBS10-related condition
Parent terms: is a Bardet-Biedl syndrome
Evidence codes: IEA electronic annotation

Associated genes (1):
- cct-5 (T-complex protein 1 subunit epsilon): implicated via orthology, IEA based on CCT5 (Sce)
